Organism: Homo sapiens
Source: Enrichr library Jensen COMPARTMENTS
Set type: proteins located in a subcellular compartment
Resource: http://compartments.jensenlab.org/

Genes (49):
- NMUR2 (neuromedin U receptor 2)
- TUBGCP2 (tubulin gamma complex component 2)
- CSAD (cysteine sulfinic acid decarboxylase)
- KDM5D (lysine demethylase 5D)
- SKP1 (S-phase kinase associated protein 1)
- BUB3 (BUB3 mitotic checkpoint protein)
- MAN1B1 (mannosidase alpha class 1B member 1)
- NPPA (natriuretic peptide A)
- TBPL1 (TATA-box binding protein like 1)
- MAP4 (microtubule associated protein 4)
- NUP88 (nucleoporin 88)
- ADD1 (adducin 1)
- TUBGCP4 (tubulin gamma complex component 4)
- CALM3 (calmodulin 3)
- CIPC (CLOCK interacting pacemaker)
- TUBGCP6 (tubulin gamma complex component 6)
- KIF11 (kinesin family member 11)
- BOP1 (BOP1 ribosomal biogenesis factor)
- NEDD1 (NEDD1 gamma-tubulin ring complex targeting factor)
- DCD (dermcidin)
- SIDT1 (SID1 transmembrane family member 1)
- TUBGCP3 (tubulin gamma complex component 3)
- SLC25A16 (solute carrier family 25 member 16)
- TPX2 (TPX2 microtubule nucleation factor)
- GZMM (granzyme M)
- TERF1 (telomeric repeat binding factor 1)
- DNM1L (dynamin 1L)
- TTL (tubulin tyrosine ligase)
- GOLGB1 (golgin B1)
- FMN1 (formin 1)
- NMRK1 (nicotinamide riboside kinase 1)
- WDR12 (WD repeat domain 12)
- PSMD4 (proteasome 26S subunit ubiquitin receptor, non-ATPase 4)
- CLASRP (CLK4 associating serine/arginine rich protein)
- THOC2 (THO complex subunit 2)
- TNS1 (tensin 1)
- PTK2B (protein tyrosine kinase 2 beta)
- CLASP1 (cytoplasmic linker associated protein 1)
- SNRK (SNF related kinase)
- SLK (STE20 like kinase)
- VPS72 (vacuolar protein sorting 72 homolog)
- MAP3K4 (mitogen-activated protein kinase kinase kinase 4)
- TUBA1C (tubulin alpha 1c)
- CALM1 (calmodulin 1)
- KDELR1 (KDEL endoplasmic reticulum protein retention receptor 1)
- CDK1 (cyclin dependent kinase 1)
- CALM2 (calmodulin 2)
- PTPA (protein phosphatase 2 phosphatase activator)
- CSN3 (casein kappa)

Gene list: Phragmoplast
